Gene set: GOBP_INTRA_GOLGI_VESICLE_MEDIATED_TRANSPORT
Species: Homo sapiens
Database: MSigDB 2026.2.Hs, GO biological process
Description: intra-Golgi vesicle-mediated transport
Exact source: GO:0006891

Members (37):
COG1 COG2 COG3 COG4 COG5 COG6 COG7 COG8 COPB1 COPB2 COPE COPG2 COPZ1 COPZ2 CUX1 DOP1A DOP1B GABARAPL2 GOLGA5 GOSR1 GOSR2 NAPA NAPG NSF RAB33B
RAB41 RAB6A RAB6B RAB6C RAB6D TRAPPC10 TRAPPC3 TRAPPC3L TRAPPC9 VTI1A VTI1B YKT6
